Prdm1 (PR domain containing 1, with ZNF domain)
Mus musculus, TransmiR v3, ChIP-seq

Level 1: binding at a predicted promoter (35):
- mmu-mir-101a
- mmu-mir-101c
- mmu-mir-12185
- mmu-mir-12192
- mmu-mir-12201
- mmu-mir-141
- mmu-mir-151
- mmu-mir-200c
- mmu-mir-203b
- mmu-mir-3061
- mmu-mir-342
- mmu-mir-350
- mmu-mir-6236
- mmu-mir-6539
- mmu-mir-6951
- mmu-mir-6954
- mmu-mir-6974
- mmu-mir-6987
- mmu-mir-6989
- mmu-mir-6996
- mmu-mir-7012
- mmu-mir-702
- mmu-mir-7031
- mmu-mir-7035
- mmu-mir-7053
- mmu-mir-7061
- mmu-mir-7087
- mmu-mir-709
- mmu-mir-7578
- mmu-mir-7681
- mmu-mir-7687
- mmu-mir-8091
- mmu-mir-8099-1
- mmu-mir-8107
- mmu-mir-9-2

Level 2: binding at a promoter supported by high-throughput data (15):
- mmu-mir-1198
- mmu-mir-1981
- mmu-mir-203
- mmu-mir-5101
- mmu-mir-5113
- mmu-mir-6541
- mmu-mir-6909
- mmu-mir-6985
- mmu-mir-6998
- mmu-mir-7675
- mmu-mir-7683
- mmu-mir-802
- mmu-mir-8098
- mmu-mir-8114
- mmu-mir-92b
